GO term: carnitine O-acetyltransferase activity
Species: Xenopus tropicalis
Database: Gene Ontology annotations
Description: Catalysis of the reaction: acetyl-CoA + carnitine = (R)-O-acetylcarnitine + CoA.
Identifier: GO:0004092
Parent terms: is a carnitine O-acyltransferase activity; is a O-acetyltransferase activity
Aspect: molecular function
Evidence codes: IBA biological aspect of ancestor; IEA electronic annotation

Genes annotated directly (2):
- crat (carnitine O-acetyltransferase b): enables, IEA; IBA
- crata (carnitine O-acetyltransferase a): enables, IEA; IBA
